microRNA set: positive regulation of hydrogen sulfide biosynthetic process (GO:1904828)
Species: Rattus norvegicus
Database: miEAA, GO Annotations indirect mature

microRNAs (4):
- rno-miR-34a-5p
- rno-miR-7a-5p
- rno-miR-7b
- rno-miR-93-5p
